Relations of Homo sapiens ICE2 in MSigDB transcription factor motif sets, through Pathway Commons

ICE2 has its expression controlled by CREB1; NR3C1; SP1.